Organism: Homo sapiens
Source: Enrichr library HuBMAP ASCTplusB augmented 2022
Set type: marker genes of a cell type
Resource: https://hubmapconsortium.github.io/ccf-asct-reporter/

Genes (105):
- ACSM2A (acyl-CoA synthetase medium chain family member 2A)
- ACSM2B (acyl-CoA synthetase medium chain family member 2B)
- ADH1B (alcohol dehydrogenase 1B (class I), beta polypeptide)
- AFM (afamin)
- AGXT2 (alanine--glyoxylate aminotransferase 2)
- ALB (albumin)
- ALDH1L1 (aldehyde dehydrogenase 1 family member L1)
- ALDH8A1 (aldehyde dehydrogenase 8 family member A1)
- ALDOB (aldolase, fructose-bisphosphate B)
- ANGPTL3 (angiopoietin like 3)
- ANKS4B (ankyrin repeat and sterile alpha motif domain containing 4B)
- AP000322.53
- AQP2 (aquaporin 2)
- AQP6 (aquaporin 6)
- ATP6V0D2 (ATPase H+ transporting V0 subunit d2)
- ATP6V1G3 (ATPase H+ transporting V1 subunit G3)
- AZGP1 (alpha-2-glycoprotein 1, zinc-binding)
- AZGP1P1 (AZGP1 pseudogene 1)
- BHMT (betaine--homocysteine S-methyltransferase)
- BSND (barttin CLCNK type accessory subunit beta)
- C16orf89 (chromosome 16 open reading frame 89)
- C7 (complement C7)
- CALB1 (calbindin 1)
- CH507-396I9.3
- CLCNKA (chloride voltage-gated channel Ka)
- CLCNKB (chloride voltage-gated channel Kb)
- CLDN8 (claudin 8)
- CLNK (cytokine dependent hematopoietic cell linker)
- CUBN (cubilin)
- CYP2B6 (cytochrome P450 family 2 subfamily B member 6)
- CYP4A11 (cytochrome P450 family 4 subfamily A member 11)
- CYP4F3 (cytochrome P450 family 4 subfamily F member 3)
- DAO (D-amino acid oxidase)
- DIO1 (iodothyronine deiodinase 1)
- DNASE1L3 (deoxyribonuclease 1L3)
- ENPP6 (ectonucleotide pyrophosphatase/phosphodiesterase 6)
- ERICH4 (glutamate rich 4)
- F11 (coagulation factor XI)
- FAM151A (family with sequence similarity 151 member A)
- FOXI1 (forkhead box I1)
- FXYD4 (FXYD domain containing ion transport regulator 4)
- G6PC1 (glucose-6-phosphatase catalytic subunit 1)
- GBA3 (glucosylceramidase beta 3 (gene/pseudogene))
- GGT6 (gamma-glutamyltransferase 6)
- GLYAT (glycine-N-acyltransferase)
- GP2 (glycoprotein 2)
- HAO2 (hydroxyacid oxidase 2)
- HEPACAM2 (HEPACAM family member 2)
- HMGCS2 (3-hydroxy-3-methylglutaryl-CoA synthase 2)
- HNF4A (hepatocyte nuclear factor 4 alpha)
- HPD (4-hydroxyphenylpyruvate dioxygenase)
- HRG (histidine rich glycoprotein)
- IYD (iodotyrosine deiodinase)
- KCNH6 (potassium voltage-gated channel subfamily H member 6)
- KCNJ1 (potassium inwardly rectifying channel subfamily J member 1)
- KCNJ10 (potassium inwardly rectifying channel subfamily J member 10)
- KIT (KIT proto-oncogene, receptor tyrosine kinase)
- KNG1 (kininogen 1)
- LRRC19 (leucine rich repeat containing 19)
- MCCD1 (mitochondrial coiled-coil domain 1)
- MTTP (microsomal triglyceride transfer protein)
- NAT8 (N-acetyltransferase 8 (putative))
- NPY6RP (neuropeptide Y receptor Y6, pseudogene)
- PAH (phenylalanine hydroxylase)
- PBLD (phenazine biosynthesis like protein domain containing)
- PCK1 (phosphoenolpyruvate carboxykinase 1)
- PIK3C2G (phosphatidylinositol-4-phosphate 3-kinase catalytic subunit type 2 gamma)
- PIPOX (pipecolic acid and sarcosine oxidase)
- PLG (plasminogen)
- PLIN5 (perilipin 5)
- PTGER3 (prostaglandin E receptor 3)
- RERGL (RERG like)
- RHBG (Rh family B glycoprotein)
- RHCG (Rh family C glycoprotein)
- RNF152 (ring finger protein 152)
- RP11-690G19.4
- SCNN1G (sodium channel epithelial 1 subunit gamma)
- SLC12A3 (solute carrier family 12 member 3)
- SLC13A1 (solute carrier family 13 member 1)
- SLC13A2 (solute carrier family 13 member 2)
- SLC22A11 (solute carrier family 22 member 11)
- SLC22A12 (solute carrier family 22 member 12)
- SLC22A6 (solute carrier family 22 member 6)
- SLC22A7 (solute carrier family 22 member 7)
- SLC22A8 (solute carrier family 22 member 8)
- SLC26A4 (solute carrier family 26 member 4)
- SLC26A7 (solute carrier family 26 member 7)
- SLC28A1 (solute carrier family 28 member 1)
- SLC36A2 (solute carrier family 36 member 2)
- SLC47A2 (solute carrier family 47 member 2)
- SLC4A1 (solute carrier family 4 member 1 (Diego blood group))
- SLC4A9 (solute carrier family 4 member 9)
- SLC5A10 (solute carrier family 5 member 10)
- SLC5A12 (solute carrier family 5 member 12)
- SLC6A19 (solute carrier family 6 member 19)
- SLC7A9 (solute carrier family 7 member 9)
- TMEM174 (transmembrane protein 174)
- TMEM207 (transmembrane protein 207)
- TMEM213 (transmembrane protein 213)
- TMEM52B (transmembrane protein 52B)
- TMEM72 (transmembrane protein 72)
- TREH (trehalase)
- TRPM3 (transient receptor potential cation channel subfamily M member 3)
- UMOD (uromodulin)
- UPB1 (beta-ureidopropionase 1)

Gene list: Kidney Cortex Collecting Duct Intercalated cell - Kidney
